primary ciliary dyskinesia 12
Rattus norvegicus, Rat Genome Database disease ontology annotations

A primary ciliary dyskinesia that is characterized by reduced exercise tolerance, chronic wet cough, recurrent respiratory infections, bronchiectasis, and nasal symptoms, and has material basis in homozygous mutation in the RSPH9 gene on chromosome 6p21.

Identifier: DOID:0110601
Synonyms: CILD12; primary ciliary dyskinesia 12, without situs inversus; RSPH9-RELATED DISORDER
Parent terms: is a primary ciliary dyskinesia
Evidence codes: ISO sequence orthology

Genes annotated directly (2):
- Samd9l (sterile alpha motif domain containing 9 like): ISO from ClinVar PMID:25741868
- Rsph9 (radial spoke head component 9): ISO from CTD; ISO from OMIM; ISO from ClinVar PMID:19200523
